Organism: Drosophila melanogaster
Source: FlyBase phenotype annotations (phenotypic class, or the anatomical structure affected)

Genes whose perturbation gives this phenotype (31):
- PGRP-LB (Peptidoglycan recognition protein LB): PGRP-LB<PDΔZ19b> (conditional) PMID:29398649; PGRP-LB<PCΔ6A> (conditional) PMID:29398649; PGRP-LB<Δ> (conditional) PMID:29398649; 1 more
- CG3740 (uncharacterized protein): CG3740<CRISPR> PMID:38335241
- Seipin (seipin): Seipin<null> (nutrition conditional) PMID:21533227; Seipin<null> (somatic clone) PMID:24807223
- Mtpalpha (Mitochondrial trifunctional protein alpha subunit): Mtpα<KO> PMID:22342726
- BubR1 (Bub1-related kinase): BubR1<k03113> (nutrition conditional) PMID:38334966; BubR1<MI01546> (nutrition conditional) PMID:38334966
- crc (cryptocephal): crc<MI02300-GFSTF.1> PMID:38457339
- Sk2 (Sphingosine kinase 2): Sk2<KG05894> PMID:24339790
- Akh (Adipokinetic hormone): Akh<A> PMID:26275422
- CYLD (Cylindromatosis): CYLD<f00814> PMID:17553907
- SERCA (Sarco/endoplasmic reticulum Ca(2+)-ATPase): SERCA<Kum170> (somatic clone) PMID:24807223
- THADA (THADA): THADA<KO1> PMID:28399403
- path (pathetic): path<KG06640> PMID:15843412
- HP1b (Heterochromatin Protein 1b): HP1b<86> PMID:30346969; HP1b<16> PMID:30346969
- Rel (Relish): Rel<E20> (nutrition conditional) PMID:31080057; Rel<E20> PMID:31080057; Rel<E20> (adult stage) PMID:34588219
- Lsd-1 (Lipid storage droplet-1): Lsd1<38> (adult stage) PMID:34588219
- bmm (brummer): bmm<1> PMID:16054079
- mama (maternal metaphase arrest): mama<1>
- GLaz (Glial Lazarillo): GLaz<Δ2> PMID:16581513
- mir-125 (mir-125 stem loop): mir-125<Δ.cSa> (adult stage) PMID:34100717
- AkhR (Adipokinetic hormone receptor): AkhR<null> PMID:18805809
- Yp1 (Yolk protein 1): Yp1<ts1.RS2> PMID:1899669; Yp1<ts1> (heat sensitive) PMID:1899669
- Mtpbeta (Mitochondrial trifunctional protein beta subunit): Mtpβ<KO> PMID:22342726
- ifc (infertile crescent): ifc<4> PMID:24339790
- mfs(3)G (male female sterile G): mfs(3)G<1>
- Gba1b (Glucocerebrosidase 1b): Gba1b<KO> PMID:38127816
- ds (dachsous): ds<UAO71> PMID:9449678
- Nazo (nazo): Nazo<KO> PMID:38335241
- PGRP-LC (Peptidoglycan recognition protein LC): PGRP-LC<Δ5> (adult stage, conditional) PMID:34588219; PGRP-LC<Δ5> (adult stage) PMID:34588219
- Targ (Tarag): Targ<MB08536> PMID:34107298
- Hr96 (Hormone receptor-like in 96): Hr96<+tHa> PMID:19945405; Hr96<1> PMID:19945405
- Nepl15 (Neprilysin-like 15): Nepl15<ko88> PMID:33483521; Nepl15<ko67> PMID:33483521

Further genes annotated to more specific terms (1):
Sgp

Phenotype: adult fat body
Fat body of the adult. It is composed of diploid cells derived from cell clusters in the larval body wall and from adepithelial cells of the imaginal discs (Hoshizaki et al., 1995; Musselman and Kuhnlein, 2018). It is composed of various unconnected adipose tissue depots throughout the body (Musselman and Kuhnlein, 2018). Most of the adult fat body is found in the abdomen, where it forms segmental plates lining the body wall, with smaller amounts in the head, thorax and associated with the female reproductive system (Lei et al., 2023; Ott et al., 2024).
Identifier: FBbt:00003209
Parent terms: is a fat body; part of adult adipose system
Child terms with annotated genes: adult postcephalic fat mass (1)
